Organism: Homo sapiens
Source: Rat Genome Database disease ontology annotations
Evidence codes: IAGP association of genotype and phenotype

Genes annotated directly (1):
- PRDM13 (PR/SET domain 13): IAGP from ClinVar; IAGP from OMIM; IAGP from ClinVar PMID:25741868

Disease: pontocerebellar hypoplasia type 17
A severe autosomal recessive developmental disorder characterized by neonatal hypotonia, severe feeding difficulties, and respiratory insufficiency. Caused by homozygous mutation in the PRDM13 gene on chromosome 6q16.
Identifier: DOID:9002530
Synonyms: PCH17; PONTOCEREBELLAR HYPOPLASIA, IIA 17
Parent terms: is a pontocerebellar hypoplasia
